# Mycophenolate mofetil

Organism: Homo sapiens
Source: Harmonizome dataset HMDB Metabolites of Enzymes
Set type: metabolite
Association: protein-metabolite associations by manual literature curation
Measurement: association by literature curation

Genes (9):
- UGT2B7 (UDP glucuronosyltransferase family 2 member B7)
- UGT1A9 (UDP glucuronosyltransferase family 1 member A9)
- UGT1A8 (UDP glucuronosyltransferase family 1 member A8)
- IMPDH1 (inosine monophosphate dehydrogenase 1)
- IMPDH2 (inosine monophosphate dehydrogenase 2)
- UGT1A1 (UDP glucuronosyltransferase family 1 member A1)
- UGT1A7 (UDP glucuronosyltransferase family 1 member A7)
- UGT1A10 (UDP glucuronosyltransferase family 1 member A10)
- UGT1A6 (UDP glucuronosyltransferase family 1 member A6)

Link: http://www.hmdb.ca/metabolites/HMDB14826
